ornithine carbamoyltransferase deficiency
Homo sapiens, Rat Genome Database disease ontology annotations

An urea cycle disorder that involves a mutated and ineffective form of the enzyme ornithine transcarbamylase.

Identifier: DOID:9271
Synonyms: deficiency disease, ornithine carbamoyltransferase; deficiency of citrulline phosphorylase; Ornithine Transcarbamylase Deficiencies; Ornithine Transcarbamylase Deficiency; Ornithine Transcarbamylase Deficiency Disease; ORNITHINE TRANSCARBAMYLASE DEFICIENCY, HYPERAMMONEMIA DUE TO
Parent terms: is a X-linked monogenic disease; is a Hyperammonemia; is a urea cycle disorder
Evidence codes: EXP inferred from experiment; IAGP association of genotype and phenotype; IEP expression pattern; ISO sequence orthology; ISS sequence or structural similarity

Genes annotated directly (3):
- IGFBP3 (insulin like growth factor binding protein 3): treatment, IEP PMID:16703326
- OTC (ornithine transcarbamylase): EXP from CTD PMID:16677864; IAGP from ClinVar; IAGP from OMIM; 45 more
- PHKA1 (phosphorylase kinase regulatory subunit alpha 1): IAGP from ClinVar PMID:25741868
